Organism: Homo sapiens
Source: miEAA, miRPathDB GO Molecular function mature

microRNAs (16):
- hsa-miR-429
- hsa-miR-200b-3p
- hsa-miR-200c-3p
- hsa-miR-190a-3p
- hsa-miR-9-3p
- hsa-miR-33a-5p
- hsa-miR-320d
- hsa-miR-126-3p
- hsa-miR-320c
- hsa-miR-15b-5p
- hsa-miR-30e-3p
- hsa-miR-195-5p
- hsa-miR-424-5p
- hsa-miR-30a-3p
- hsa-miR-33b-5p
- hsa-miR-30d-3p

microRNA set: insulin-like growth factor receptor binding
